BUB1B
Homo sapiens, Harmonizome dataset KEA Substrates of Kinases

BUB1 mitotic checkpoint serine/threonine kinase B. This gene encodes a kinase involved in spindle checkpoint function. The protein has been localized to the kinetochore and plays a role in the inhibition of the anaphase-promoting complex/cyclosome (APC/C), delaying the onset of anaphase and ensuring proper chromosome segregation. Impaired spindle checkpoint function has been found in many forms of cancer. [provided by RefSeq, Jul 2008] (NCBI Entrez Gene Database, 701)

Link: http://www.ncbi.nlm.nih.gov/gene/701
Set type: kinase
Association: substrate-kinase associations from low-throughput or high-throughput phosphoproteomics data
Measurement: association by data aggregation

Genes (1):
- HDAC1 (histone deacetylase 1)
